Organism: Homo sapiens
Source: miEAA, NPInter precursor

microRNAs (1):
- hsa-mir-320a

microRNA set: PSRC1
